Organism: Homo sapiens
Source: miEAA, GO Annotations indirect mature

microRNAs (21):
hsa-miR-1281, hsa-miR-1304-3p, hsa-miR-154-5p, hsa-miR-2276-3p, hsa-miR-24-3p, hsa-miR-383-3p, hsa-miR-4266, hsa-miR-4485-5p, hsa-miR-4638-5p, hsa-miR-4695-5p, hsa-miR-4779, hsa-miR-5189-3p, hsa-miR-539-5p, hsa-miR-5571-3p, hsa-miR-564, hsa-miR-580-3p, hsa-miR-651-5p, hsa-miR-6741-3p, hsa-miR-6791-3p, hsa-miR-6829-3p, hsa-miR-6890-3p

microRNA set: RNA polymerase I core factor complex (GO:0070860)
